# oxidoreductase activity, acting on the aldehyde or oxo group of donors, NAD or NADP as acceptor

Organism: Nakaseomyces glabratus CBS 138
Source: Gene Ontology annotations
Aspect: molecular function
Evidence codes: IEA electronic annotation

Catalysis of an oxidation-reduction (redox) reaction in which an aldehyde or ketone (oxo) group acts as a hydrogen or electron donor and reduces NAD or NADP.

Genes annotated directly: enables, IEA (13):
HOM2, ALD4, CAGL0C04191g, ALD5, CAGL0F08965g, CAGL0J00451g, CAGL0F07777g, PRO2, CAGL0H05137g, HFD1, CAGL0J03124g, CAGL0D03982g, TDH3

Identifier: GO:0016620
Parent terms: is a oxidoreductase activity, acting on the aldehyde or oxo group of donors
